Organism: Homo sapiens
Source: PTMsigDB
Category: disease-associated sites curated by PhosphoSitePlus

Proteins with sites that go up (1):
- SPP1 (secreted phosphoprotein 1): S117 up; S120 up; S123 up; S126 up; S129 up; PMID 19775205

Signature: X-linked hypophosphatemia
